Organism: Homo sapiens
Source: Harmonizome dataset Virus MINT Protein-Viral Protein Interactions
Set type: viral protein
Association: protein-viral protein associations from curated protein interaction studies
Measurement: association by literature curation

Genes (16):
GIPC1 TBP DLG1 TP53 MCM7 EP300 MAGI1 SCRIB GOPC TAX1BP3 TYK2 UBE3A BAK1 FBLN1 PTPN3 GPS2

Gene list: P06463
viral protein derived from Human papillomavirus type 18 (Virus MINT)
